Phenotype: tracheal metamere 10
Species: Drosophila melanogaster
Database: FlyBase phenotype annotations (phenotypic class, or the anatomical structure affected)
Description: Segmental unit of the tracheal system that is mainly found in abdominal segment 8.
Identifier: FBbt:00005035
Synonyms: Tr10
Parent terms: is a abdominal tracheal metamere
Child terms with annotated genes: larval tracheal branch of Tr10 (4)

Genes whose perturbation gives this phenotype (2):
- bnl (branchless): bnl<00857> (embryonic stage) PMID:8978613
- apn (apnoia): apn<1> (second instar larval stage) PMID:30645584

Further genes annotated to more specific terms (4):
- arm (armadillo)
- esg (escargot)
- loose-caboose (loose caboose)
- tkv (thickveins)
